# CBX4 (chromobox 4)

Organism: Homo sapiens
Source: TFLink, small- and large-scale evidence

Targets (262):
ABCD3 ACVR1B ADAM10 ADAMTS6 ADGRB3 ADNP2 AFTPH AP1S2 APP ARHGAP44 ARK2C ARL5A ARMC2 ARMC8 ATP2B1 BARHL1 BET1 BICDL1 BLTP3A BMPER BRD7 BUB3 C10orf53 C9 CADPS2
CASP2 CBR1 CCDC149 CD24 CDC16 CDIP1 CDK5RAP2 CELF2 CH25H CHD7 CILK1 CLGN CLVS2 CNOT4 COPG2 COX7C CRADD CREBRF CRYL1 DACT3 DDX20 DEPDC1 DEPDC1B DHX40 DKK1
DMRTA2 DNAJC19 DTD2 DYNLT3 EDN1 EFCAB14 EFEMP1 EGLN1 EID2 ELOVL5 EPB41L4B EPB41L5 EPHA4 ERG ERGIC2 ERO1B FAM163A FIG4 FJX1 FN1 FOXI3 FOXQ1 FREM3 FST FTCDNL1
GAREM1 GCA GNAO1 GNB4 GOLGA5 GPR101 GPR180 GRB2 GTF2F2 HEMK2 HLF HLTF HSPA13 HSPBAP1 HTR7 IFIH1 IFIT3 IFNGR1 IFTAP IGF1R IGFBP3 IKZF3 IMPA2 INSM2 IRF2BPL
ISCA2 ITPRIP JAM2 KCNK13 KCTD1 KCTD8 KDM3A KIF2A KLF14 KLHL25 KLHL5 LAMA3 LBR LCORL LDLRAD4 LEMD3 LIG3 LRRC8B LRRCC1 LRRTM3 MAEL MARK1 MCTP1 MED6 MEPCE
MFAP1 MGA MIR1915HG MITF MTR MYH10 MYO10 MYOF NCOA4 NCOA7 NDFIP1 NEGR1 NEMF NET1 NIPSNAP3A NPL NTRK2 OGT OLA1 OR6C75 OVOL2 PAPSS2 PARD3B PCDH9 PCDHGA11
PDE10A PDK4 PEAK1 PGCKA1 PGPEP1L PHF3 PI4K2B PLEKHA6 PODXL2 POMGNT2 POPDC1 PPFIA4 PPM1E PPT1 PRDM4 PRPF18 PSMD3 PTGS2 R3HDM2 RAI14 RAPH1 RASGRF1 RBM19 RCL1 RCN2
REPS1 RGMB RGS6 RGS7BP RIOK2 RIPK4 RNF130 RNF2 RPP30 RTN4RL2 RYR2 SAMD3 SC5D SCAPER SCGN SCN5A SFT2D2 SGTA SHH SHOX2 SKOR2 SLAIN1 SLC1A3 SLC25A36 SLC35F3
SLC49A4 SLFN12L SMAP1 SMG7 SMIM12 SMIM43 SNX16 SOD1 SPOP SPSB4 SPTB SSX2IP STON2 STT3B STX2 SUCO SUFU SV2B TAC1 TAOK2 TAS2R38 TBC1D20 TBC1D8B TCEAL8 TENT2
TFPI2 THOP1 TIGD2 TLL1 TLL2 TLR3 TMED3 TMEFF2 TMEM106B TMEM109 TMEM243 TMEM38B TNRC6C TRIM36 TSPAN19 TSPAN33 TSSK3 UQCRFS1 UXS1 VAPA VGLL2 VSNL1 WASF3 WDR76 ZBTB18
ZBTB33 ZC3H13 ZCCHC7 ZFP69B ZFYVE27 ZNF284 ZNF365 ZNF521 ZNF536 ZNF780B ZNF804B ZWILCH
